determination of liver left/right asymmetry
Canis lupus familiaris, Gene Ontology annotations

Determination of the asymmetric location of the liver with respect to the left and right halves of the organism.

Identifier: GO:0071910
Parent terms: is a determination of left/right symmetry; part of liver development
Aspect: biological process
Evidence codes: IEA electronic annotation

Genes annotated directly: involved in, IEA (4):
PKD2 CCDC40 DNAAF1 NPHP3
